Organism: Caenorhabditis elegans
Source: Alliance of Genome Resources disease annotations
Evidence codes: IEA electronic annotation

Associated genes (4):
- gba-1 (Putative glucosylceramidase 1): marker via orthology, IEA based on GBA1 (Hsa)
- gba-4 (Putative glucosylceramidase 4): marker via orthology, IEA based on GBA1 (Hsa)
- gba-2 (Putative glucosylceramidase 2): marker via orthology, IEA based on GBA1 (Hsa)
- gba-3 (Putative glucosylceramidase 3): marker via orthology, IEA based on GBA1 (Hsa)

Disease: Netherton syndrome
A skin disease that is characterized by chronic skin inflammation, trichorrhexis invaginata, atopic dermatitis and has material basis in mutations in the SPINK5 gene resulting in reduced capacity to inhibit serine proteases expressed in the skin.
Identifier: DOID:0050474
Synonyms: Comel-Netherton syndrome; ichthyosiform erythroderma with hypotrichosis and hyper-IgE; ICHTHYOSIS LINEARIS CIRCUMFLEXA; NETH; Netherton disease; NS
Parent terms: is a autosomal recessive congenital ichthyosis; is a syndrome; is a Multiple Abnormalities
